Irregular carpal bones
Homo sapiens, Human Phenotype Ontology gene annotations

Carpal bones with irregular or fragmented margins.

Identifier: HP:0004236
Parent terms: is a Abnormally shaped carpal bones

Genes with this phenotype in their diseases (3):
- COMP (cartilage oligomeric matrix protein): Pseudoachondroplasia (ORPHA:750, occasional); pseudoachondroplasia (OMIM:177170)
- EIF2AK3 (eukaryotic translation initiation factor 2 alpha kinase 3): Wolcott-Rallison syndrome (OMIM:226980)
- GNPTAB (N-acetylglucosamine-1-phosphate transferase subunits alpha and beta): mucolipidosis type III, alpha/beta (OMIM:252600)
